Spastic Paraplegia, Hereditary
Homo sapiens, Enrichr library DisGeNET

Set type: genes associated with a disease
Resource: https://www.disgenet.org

Genes (122):
ENTPD1, L1CAM, AIMP1, GAD1, KIF1B, SPG19, IFT122, CYP2B6, B4GALNT1, SPG24, KIF1A, FA2H, SLC16A2, TFG, NIPA1, RTN1, SPART, PLP1, VAMP1, ATXN2, BICD2, SPG38, AFG3L2, APP, SPG41,
NT5C2, ATL1, MFN2, HSPE1, PCDH12, C9orf72, HSPD1, AMPD2, DSTYK, TUBB4A, AP4M1, IMMT, UBQLN2, ALS2, SPG27, SPG14, MT-ATP6, MTRFR, ARSI, PLA2G6, ZFYVE27, PNPLA6, SPAST, CYP39A1, SPG25,
SPG29, ZFYVE26, ALDH18A1, REEP2, CYP7B1, SLC1A2, CYP2U1, SPG34, NKX6-2, VTN, CDK16, GBA2, KIDINS220, SPG36, CCT5, BSCL2, IBA57, ARL6IP1, AAA1, SERAC1, KIF5A, KIF1C, AP4B1, SPG16, OPA3,
FXN, HSP90B2P, DDHD2, LY6E, AP5Z1, ERLIN2, ADAR, GJC2, CACNA1A, AAAS, VPS37A, HSPA4, AP4S1, TECPR2, SACS, PSEN1, MAD2L1BP, MTPAP, KIF5C, SPG7, WASHC5, USP8, MARS2, RTN2, WDR48,
SPG37, SPG11, MARS1, SLC25A46, ATXN3, ATXN7, HSPA14, ATAD3A, PGAP1, VCP, ZEB2, SPG32, AP4E1, C19orf12, PQBP1, POLR3A, WDR45B, CDSN, DDHD1, REEP1, SPG21, SLC33A1
